Organism: Homo sapiens
Source: miEAA, miRPathDB Reactome mature

microRNAs (2):
hsa-miR-126-3p, hsa-miR-335-5p

microRNA set: Role of phospholipids in phagocytosis
